Organism: Rattus norvegicus
Source: Gene Ontology annotations
Aspect: biological process
Evidence codes: IBA biological aspect of ancestor; IDA direct assay; IEA electronic annotation; IMP mutant phenotype; ISO sequence orthology; ISS sequence or structural similarity

Genes annotated directly (13):
- Adam15 (ADAM metallopeptidase domain 15): involved in, IEA; ISO
- Bcl6 (BCL6, transcription repressor): acts upstream of or within, ISO
- Enpp2 (ectonucleotide pyrophosphatase/phosphodiesterase 2): involved in, IDA PMID:12837632
- Muc4 (mucin 4, cell surface associated): involved in, IDA PMID:9407114
- Myoc (myocilin): involved in, ISS; ISO
- Nexmif (neurite extension and migration factor): involved in, IMP PMID:24071057; IBA
- Nf1 (neurofibromin 1): acts upstream of or within, ISO
- Pik3r1 (phosphoinositide-3-kinase regulatory subunit 1): acts upstream of or within, ISO
- Plet1 (placenta expressed transcript 1): involved in, ISS; IBA; ISO
- Postn (periostin): involved in, IDA PMID:15381649
- Rasa1 (RAS p21 protein activator 1): involved in, ISS; ISO
- Sema3e (semaphorin 3E): involved in, IEA; ISO
- Thbs1 (thrombospondin 1): acts upstream of or within, ISO | involved in, IEA; ISO

Genes annotated directly: involved in, ISO (8):
- Hoxa7 (homeobox A7)
- Jag1 (jagged canonical Notch ligand 1)
- Cask (calcium/calmodulin dependent serine protein kinase)
- Acer2 (alkaline ceramidase 2)
- Mir192 (microRNA 192)
- Cdkn2a (cyclin-dependent kinase inhibitor 2A)
- Ajap1 (adherens junctions associated protein 1)
- Gdpd2 (glycerophosphodiester phosphodiesterase domain containing 2)

Further genes annotated to more specific terms (24):
- Acvrl1 (activin A receptor like type 1)
- Apod (apolipoprotein D)
- Arhgap6 (Rho GTPase activating protein 6)
- Capn2 (calpain 2)
- Clasp2 (cytoplasmic linker associated protein 2)
- Coro1c (coronin 1C)
- Cul5 (cullin 5)
- Dlc1 (DLC1 Rho GTPase activating protein)
- Dmtn (dematin actin binding protein)
- Dusp22 (dual specificity phosphatase 22)
- Fam107a (family with sequence similarity 107, member A)
- Itgb1bp1 (integrin subunit beta 1 binding protein 1)
- Lrp1 (LDL receptor related protein 1)
- Mir92a1 (microRNA 92a-1)
- Mir92a2 (microRNA 92a-2)
- Mmp12 (matrix metallopeptidase 12)
- Mmp14 (matrix metallopeptidase 14)
- Phldb2 (pleckstrin homology-like domain, family B, member 2)
- Pten (phosphatase and tensin homolog)
- Rab40c (Rab40c, member RAS oncogene family)
- Rcc2 (regulator of chromosome condensation 2)
- Rnf7 (ring finger protein 7)
- Serpine1 (serpin family E member 1)
- Src (SRC proto-oncogene, non-receptor tyrosine kinase)

GO term: negative regulation of cell-matrix adhesion
Any process that stops, prevents, or reduces the rate or extent of cell adhesion to the extracellular matrix.
Identifier: GO:0001953
Synonyms: down regulation of cell-matrix adhesion; down-regulation of cell-matrix adhesion; downregulation of cell-matrix adhesion
Parent terms: is a regulation of cell-matrix adhesion; is a negative regulation of cell-substrate adhesion
Regulates: negatively regulates cell-matrix adhesion
Child terms with annotated genes: negative regulation of focal adhesion assembly (20); negative regulation of endothelial cell-matrix adhesion (3); negative regulation of smooth muscle cell-matrix adhesion (2)
